mRNA transport
Gallus gallus, Gene Ontology annotations

The directed movement of mRNA, messenger ribonucleic acid, into, out of or within a cell, or between cells, by means of some agent such as a transporter or pore.

Identifier: GO:0051028
Parent terms: is a RNA transport
Child terms with annotated genes: mRNA export from nucleus (39)
Aspect: biological process
Evidence codes: IBA biological aspect of ancestor; IEA electronic annotation; ISS sequence or structural similarity

Genes annotated directly (1):
- ARC (activity regulated cytoskeleton associated protein): involved in, ISS

Genes annotated directly: involved in, IEA (5):
NUP35, NUTF2, NXF1, QKI, SURF6

Genes annotated directly: involved in, IBA (4):
SLBP, LOC422901, FMR1, FXR1

Further genes annotated to more specific terms (36):
ALYREF, DDX19, DDX25, ENY2, FYTTD1, FYTTD1L, GLE1, IWS1, LOC121112994, LOC422214, MCM3AP, NCBP1, NCBP3, NLRP1L, NUP107, NUP133, NUP160, NUP214, NUP85, NUP88, NUP93, NXT2, PCID2, RAN, RBM15B,
SARNP, SHFM1, SRSF3, THOC2, THOC3, THOC5, THOC7, TPR, XPO1, YTHDC1, ZC3H11A
